ileitis
Rattus norvegicus, Alliance of Genome Resources disease annotations

An inflammatory bowel disease characterized by inflammation located in ileum, has symptom diarrhea, has symptom abdominal pain, often in the right lower quadrant, has symptom weight loss.

Identifier: DOID:0060189
Synonyms: Crohn's ileitis
Parent terms: is a Crohn's disease; is a Ileal Diseases; is a Enteritis
Evidence codes: IEA electronic annotation; IEP expression pattern; IMP mutant phenotype

Associated genes (4):
- Il17a (interleukin 17A): marker, IEP PMID:18536735
- Serpina1 (serpin family A member 1): implicated via orthology, IEA based on SERPINA1 (Hsa)
- Tlr4 (toll-like receptor 4): implicated, IMP PMID:18266231
- Tlr2 (toll-like receptor 2): implicated, IMP PMID:18266231
